# Cyanidin chloride

Organism: Homo sapiens
Source: DSigDB
Evidence: PubChem bioassay activity

Targets (1):
- RNASEH1 (ribonuclease H1)
